protein deglycosylation (GO:0006517)
Caenorhabditis elegans, WormEnrichr library GO Biological Process 2018

Set type: genes annotated to a Gene Ontology biological process

Genes (17):
- aman-3 (Alpha-mannosidase)
- eng-1 (mannosyl-glycoprotein endo-beta-N-acetylglucosaminidase)
- R04B3.2 (Glycosylasparaginase beta chain)
- aman-2 (Alpha-mannosidase)
- W04G5.4 (PAW domain-containing protein)
- W04G5.5 (PAW domain-containing protein)
- png-1 (Peptide-N(4)-(N-acetyl-beta-glucosaminyl)asparagine amidase)
- otpl-2 (Otopetrin-2)
- aman-1 (Alpha-mannosidase)
- ZK1053.7 (pseudo)
- C04E12.5 (PAW domain-containing protein)
- Y50D4B.4 (PAW domain-containing protein)
- F35F10.1 (PAW domain-containing protein)
- C17B7.5 (PAW domain-containing protein)
- C17D12.3 (PAW domain-containing protein)
- txt-11 (PAW domain-containing protein)
- C04E12.4 (PAW domain-containing protein)
